# HSF4 (heat shock transcription factor 4)

Organism: Homo sapiens
Source: ChEA3 tissue library, muscle
Content: genes co-expressed with the factor in samples of this tissue

Co-expressed genes (300):
SLC29A2, CNKSR1, ENGASE, NOL3, KCNT1, TRIM7, OSBPL7, DGKZ, PLCD4, ATXN7L2, TRIM54, UCKL1, MAU2, SEC31B, HHATL, COX6A2, DENND4B, MLXIPL, ECHDC2, CLCN1, SBK1, FXYD1, CBX7, INTS11, ADSS1,
PILRB, MLLT6, CAMK2B, ASB10, USP2, PPM1J, RASA4, GBX1, LGI4, SCN1B, TRIP10, TBC1D17, CACNB1, PPP1R1A, FHOD1, PDE4A, SEMA6C, ACADVL, TAFAZZIN, UBAC1, PRPF40B, TMOD4, MEF2D, HEXD, D2HGDH,
CHCHD10, PNPLA7, GPIHBP1, ZNF784, MAOB, DMTN, ARHGEF15, MRPS25, CARNS1, KCNA7, KAT8, PERM1, TMEM143, RSAD1, FOXO4, EEF1A2, MAN2A2, GAMT, NOXA1, PFKFB1, PHKG1, ADCY4, RXRA, MACROD1, SLC38A3,
STAC3, PTP4A3, CRAT, ALS2CL, S100A1, CYTH1, KLHL38, USF2, ASPSCR1, LBX1, CTDNEP1, NEURL1, MYLK2, ZNF76, C1orf162, SGCA, MAPT, HOOK2, DVL1, CIMIP2B, IPO13, LRRC20, CORO6, TCEA3, SYPL2,
PNMT, FAAH, SLC6A8, MAP2K7, RASA4B, ANK1, ADCK1, TCAP, TECR, SH2B2, ANKRD23, TLE2, ARAF, FBXW4, H1-9P, MLXIP, CBFA2T3, ECH1, C6orf136, PLPP7, SH2B1, SMTNL2, PROB1, PACSIN3, FBP2,
RANBP10, IMPA2, SLC36A2, SLC6A1, AKAP1, MYOZ3, VPS72, FHL3, SNRNP35, RPL3L, GPT, DYRK1B, DBNDD2, MAPK12, TDRD10, ARX, RNF157, PGAM2, RTN2, NDUFV1, GYS1, RGMA, ATP2B2, LDHD, VPS4A,
MAF1, MBP, ARHGEF10L, SCN4A, CARM1, LINGO4, PDK2, TOB2, LRRC14B, TBX1, TMEM201, NPEPL1, BTNL9, MDH2, SEMA4D, CLUH, PER1, MIB2, SYNPO, POU6F1, LRRC66, SPEG, CIROZ, COQ8A, KCNJ11,
PLIN5, MAMSTR, P2RY2, DHPS, COQ10A, TMEM52, ASB12, NDUFB10, DUSP26, RORC, ACADS, CCDC28B, ATP5F1D, FAM50B, RNF123, NFIC, SMTNL1, MYADML2, DYNLL2, TMEM94, HADH, BCL6, PEBP4, GRIP2, THRA,
RP5-966M1.6, SCARF1, NATD1, TRAPPC9, PPP1R27, TEF, RAPGEF3, COQ9, PLEKHH3, STIM1, CACNG6, TUBA8, TOB1, SPSB3, DCAF8, ADHFE1, GOT2, MYBPC2, MOB2, ACSS2, DNAJB5, RPUSD4, FASTK, NDRG2, PRKAG3,
DNAJB6, NFIX, CUEDC1, ACO2, RILP, SLC17A7, FLII, CKMT2, WDTC1, EZH1, RP11-46I8.4, KCNJ12, CACNG1, TMEM150A, KIF1C, ANKRD9, HIF1AN, RP11-64B16.2, CFAP46, EPS15L1, RNF10, ILRUN, KANK3, PLA2G4F, SHISA4,
CNNM4, DUSP29, MRPL38, ACHE, SDHA, HDAC11, UBE2D4, ASB2, PANK4, HOXC10, GIMAP7, CA4, TNNC2, NOTUM, FYCO1, TOM1, CAMTA2, ST3GAL3, SDR39U1, PLCD3, TCF15, HSPB6, CPT1B, RMND5B, CES3,
HEXIM2, WDR62, ABCF3, ASB15, PYGM, SCN4B, HAGH, NDUFS2, CRY2, ASB16, AKT2, PACS2, STK25, SLC27A1, SLC25A42, URGCP, STIMATE-MUSTN1, DNASE1L1, GPD1, EEPD1, HIRIP3, CRYAB, CLYBL, C22orf39, PGM1
